Organism: Candida tropicalis MYA-3404
Source: Gene Ontology annotations
Aspect: biological process
Evidence codes: IEA electronic annotation

Genes annotated directly (2):
- CSC25 (Ras family guanine nucleotide exchange factor): acts upstream of or within, IEA
- GPA2 (guanine nucleotide-binding protein subunit alpha): acts upstream of or within, IEA

GO term: adenylate cyclase-activating G protein-coupled receptor signaling pathway
A G protein-coupled receptor signaling pathway in which the signal is transmitted via the activation of adenylyl cyclase activity which results in an increase in the intracellular concentration of cyclic AMP (cAMP). This pathway is negatively regulated by phosphodiesterase, which cleaves cAMP and terminates the signaling.
Identifier: GO:0007189
Synonyms: adenylate cyclase-activating GPCR signaling pathway; G protein signaling, adenylate cyclase activating pathway; G protein signaling, adenylyl cyclase activating pathway; G protein signalling, adenylate cyclase activating pathway; G protein signalling, adenylyl cyclase activating pathway; G-protein signaling, adenylate cyclase activating pathway
Parent terms: is a adenylate cyclase-modulating G protein-coupled receptor signaling pathway
